PMC6093925-41598 2018 30713 MOESM5 ESM.xlsx-Down T4a T4b-Gene Symbol
Homo sapiens, Enrichr library Rummagene signatures

Study: PMC6093925
Set type: gene sets mined from supplementary tables of open-access papers
Resource: https://rummagene.com/

Labelled down (97):
ALG14, AQP2, ATPAF2, BCKDHA, BRF1, CARM1, CCT4, CCT7, CELF2, COASY, COQ4, CRMP1, CTU2, DDX1, DDX19B, DDX41, DDX51, DHX15, DHX9, DKC1, DPH1, DPH3, DPH3P1, DPYSL2, DPYSL3,
DPYSL4, EIF3A, EIF3E, EIF4G1, EIF5, GAPDH, GBP1, GBP2, GBP3, GFPT1, GLUD1, GLUD2, GTPBP4, HAS1, HMGB1, HSPA1A, HSPD1, IMP4, KDELR1, MAK16, NOP58, PABPC1, PABPC3, PARK7, PLP2,
PLRG1, PLVAP, PPIL2, PRPF3, PSMC1, PWP1, RACK1, RAN, RER1, RPL21, RPL27, RPL3, RPL31, RPL32, RPL36, RPL38, RPL4, RPS10, RPS11, RPS15, RPS19, RPS21, RPS24, RPS26, RPS26P11,
RPS27, RPS3A, RPS9, RRP8, SCD, SEC61A1, SEC61B, SEC63, SRP54, SRSF12, SRSF4, STK3, SYN2, TBL3, TKT, TMEM171, TPT1, TPT1P8, UFD1, USP39, WDR82, ZNF335
